Transcription factor: ZNF547 (zinc finger protein 547)
Species: Homo sapiens
Database: ChEA3 tissue library, other lower GI
Content: genes co-expressed with the factor in samples of this tissue

Co-expressed genes (300):
ATP6V1G1, TMBIM4, ASCC1, EMC4, MRPS28, COA5, COX16, UQCC5, CCDC159, RPA3, SEC61G, JMJD7, AIMP2, DGUOK, GTF2H5, NDUFC2-KCTD14, GTF2A2, PTRHD1, PTRH2, BOLA3, GNG5, POP7, NDUFB6, TRAPPC3, MRPL53,
CHCHD1, MRPL40, LAMTOR2, NDUFA8, NOP10, RP11-977G19.10, NAA20, MAGOH, COX14, TRAPPC6A, MRPL48, BLVRA, BUD31, COA3, SRP14, SPCS1, FMC1, POLR2K, ZMAT5, GRPEL1, PRDX4, C11orf98, RP4-613B23.5, MRPL27, C18ORF21,
NDUFA7, GTF3C6, MRPS23, SELENOK, CIAO2B, MRPL2, NDUFB4, MRPL20, ATP5MK, SAMM50, POP5, SMIM20, HINT1, CCDC51, SSBP1, ARL3, BOLA1, NDUFC1, ATP5PF, C11orf71, SWI5, NDUFA6, LAMTOR1, RNF181, PEX39,
PYM1, MRPL22, PDCL3, LSM3, TMEM258, DAD1, BOLA2B, RBX1, SIL1, SELENOH, POP4, NTHL1, CHCHD5, TMEM14B, GSTZ1, ACOT13, TMSB4XP4, PFDN4, COX7A2, COA8, TIMM17B, MRPS11, MIEN1, UXT, UQCC3,
DPM3, SMIM7, DMAC1, CTC-487M23.8, PSMB5, MEAF6, TOMM7, UBA52, NMRAL1, BLVRB, WDR25, SNRPA1, SNU13, NDUFB11, TXNDC17, TSFM, ATP6V1F, NAA38, LAMTOR4, MRPS14, B9D2, TRAPPC4, MICOS13, NDUFV2, SF3B6,
UQCR10, ATOX1, COPS9, TIMM8B, NDUFA1, LAMTOR5, SAP18, BORCS7, NDUFS5, THAP7, SUPT4H1, COA6, NBDY, ACP1, TRAPPC1, NDUFA13, MRPL14, NDUFB2, ZCCHC9, LYRM9, MYL6B, NDUFA12, MRPL44, NEDD8, SPAG16,
MRPL55, FDX2, UQCR11, WDR83OS, H2AJ, TATDN1, SCAND1, PMM1, NUDT2, SNRPG, SNRPD3, TMEM11, ANAPC11, ATP5MJ, PIN4, IFT22, THOC7, CCDC124, ROMO1, SNRPD1, SNRNP25, PIGP, TMEM256, NDUFS8, ZNF593,
PPCDC, ATP5MF, ANKRD13C-DT, BSCL2, PMVK, BOLA2, DDT, POMP, CCDC167, TMEM223, RPL26L1, PSMD9, PSMB1, GPANK1, COMMD6, LSM2, RNASEK, STYXL1, RPF2, TRMT112, SERF1B, SH3BGRL3, MDP1, ENY2, C19orf53,
HMGN3, ATP6V0B, TOMM6, TMED1, MTIF3, MRPL33, PDRG1, FIS1, NUDT5, RPP21, MED31, MRPS18C, BTF3, KRTCAP2, NDUFA11, SNRPB2, TMEM141, MRPL18, ATP5F1E, SNRPC, ZSWIM7, POLR2G, SDHAF4, SERTAD1, COA4,
ATP5MG, PEX16, EIF4EBP3, SEM1, POLR2I, B9D1, PET100, MRPS17, RNF7, OST4, ATP5IF1, NDUFA2, ZNHIT1, MRPL43, EMC6, C14orf119, ACYP1, DNAJC17, TMEM208, SERF2, MRPL17, MRPL51, TZMP1, EEF1E1, NDUFAF3,
NDUFB7, CUTA, CCDC59, NDUFB8, HDDC2, METTL5, HAX1, MRPL24, BLOC1S1, ANAPC15, FSAF1, SNRPE, DDA1, COPE, TEX264, SPAG7, MICOS10, NELFE, FAU, TMEM18, DPY30, ACOT8, ELOC, MRPL57, COMMD1,
RPS13, SNAPIN, COMMD5, RABAC1, COX8A, RANGRF, TMEM14A, PPP1R7, ZNF830, PAM16, THAP3, COX7B, VMA22, ING2, KIF9, LSM7, CAMTA1, SUMO2, COXFA4, NPRL2, EMC3, BACC1, CHMP2A, COMMD3-BMI1, ELOB
